Organism: Homo sapiens
Source: Enrichr library BioPlex 2017
Set type: proteins that physically interact with the named protein or belong to its complex
Resource: http://bioplex.hms.harvard.edu/

Genes (22):
ARFGEF1, ARFGEF2, ATM, ATP2B2, BTAF1, CIP2A, ECPAS, EXOC1, EXOC2, EXOC5, FIRRM, INTS12, KNTC1, LNPEP, NRP1, PDXDC1, PXK, THADA, TNPO2, TYW1B, VPS8, XPO7

Gene list: EDNRB
